# SNRPA

Organism: Homo sapiens
Source: Harmonizome dataset Pathway Commons Protein-Protein Interactions
Set type: interacting protein
Association: protein-protein associations from low-throughput or high-throughput protein-protein interaction data
Measurement: association by data aggregation

small nuclear ribonucleoprotein polypeptide A. The protein encoded by this gene associates with stem loop II of the U1 small nuclear ribonucleoprotein, which binds the 5' splice site of precursor mRNAs and is required for splicing. The encoded protein autoregulates itself by polyadenylation inhibition of its own pre-mRNA via dimerization and has been implicated in the coupling of splicing and polyadenylation. [provided by RefSeq, Oct 2010] (NCBI Entrez Gene Database, 6626)

Genes (1585):
HEY1, SYNCRIP, CHEK1, IGF2BP1, NELFCD, CCT4, EIF5, BYSL, YWHAB, LGALS3BP, EIF5A, HNRNPAB, RRP12, SRP14, UPF1, ITPK1, HNRNPA0, CDC73, RFX5, ABT1, ELP1, CPLX1, PGK1, MRPL13, TKT,
STOM, PDAP1, SUPV3L1, SRP72, CDC27, ABCF1, HNRNPU, DOCK5, ITGA4, H2AZ2, EPPK1, TFCP2, HMGA1, PEG3, ZC3H15, MRPS12, PCBP2, MSH2, LRRC15, TGM1, NHP2, RPL24, FTO, CALR, AKAP8L,
IRGQ, TPX2, LGMN, MRPS23, SMARCE1, TRIP13, DMAP1, GNB3, RPL36A, EIF3F, DDX55, FLCN, KIF2A, PDCD5, CLASP1, BROX, RPS5, RPL10, MPP1, TUBB6, CDK1, RCN1, ACACA, SMC4, HADHB,
DLST, SNU13, TXN, SEC61B, VPS28, KCNH2, CDC16, RCC1, YWHAG, TRIM24, UBN1, CPSF3, UBE2N, RPS12, LUC7L, CCNB1, MSN, CLPX, NBN, ACTR2, RPS21, AARS1, UPF2, RBBP5, HSPA4L,
RPL26L1, MFAP2, EIF2D, LCP1, BCLAF1, CNOT10, PSMD11, HNRNPA3, SUGT1, KIF5B, FN1, RPS19BP1, TGM2, HIC2, PIP4K2A, POLR2C, RPS2, TIMM13, TSR2, SAR1A, SMC2, FIS1, HPRT1, AFG2A, EEF1A1P5,
BZW1, PFKL, HS2ST1, GCN1, MPG, DUT, PPP1R10, CAPG, CNOT3, PSMD1, G3BP1, RPS15A, FASN, HSPA6, EPS15, HYOU1, HMGB3, MYO15B, NAT10, RRP1, NACC1, RPS6, STIP1, NDUFA5, NOP9,
EIF4B, CFL1, CAPZA1, ALDH3A2, ACTB, NSF, CANX, CWC15, MACC1, QARS, TIAL1, HNRNPH3, DSG4, SRSF4, RBM12, NUP88, HAUS7, TLN2, DYNC1LI1, POP5, DNAJC10, SMCHD1, FAF1, MATR3, HNRNPF,
GUCY2F, S1PR5, HUWE1, PYGL, HEXIM1, ORC2, ELF2, EIF4A2, MYL12A, EPB41L3, TFAM, EIF2S1, YTHDF2, TUFM, EXOC4, SMAP2, GOLGB1, RRP15, SON, HSPA9, DARS1, LGALS1, ZC3HAV1L, COMT, EIF6,
SFPQ, HNRNPLL, LIN7A, HLTF, ERH, RPS27, PFN2, ASF1A, HEXIM2, CSNK2A1, CDK2, ERAL1, HBD, KRT2, NCOR1, COPB2, SUMO1, GPKOW, TTC9C, MELK, PSIP1, PRP4K, GRSF1, DNAJA1, CDC5L,
MAP7D2, TFG, SEC16A, DBR1, DCTN2, KIF21A, RPL21, PAFAH1B2, NSUN5, CCDC86, RAB35, HAX1, PDLIM7, AIMP1, EIF3D, GLUD1, PLRG1, SEC13, THOC6, BRD2, DNAAF4, HNRNPL, TWF1, ASPH, C1orf35,
SENP3, CDC23, RPS14, EEF1B2, HELLS, RNMT, GM2A, RAB3GAP2, EXOSC2, RNF130, TIMM50, CHERP, ARL8B, RPL35, INTS3, TEX10, ERLIN2, HSPA8, QKI, NUP107, PLS3, SND1, RUVBL1, FXR1, AZGP1,
SYMPK, TP63, DDX39A, DYNC1H1, ATP5F1C, ADCY5, PSPC1, DAZAP1, GPC4, NOP10, G3BP2, HSD17B4, PGD, SPEN, SSUH2, NRG1, PKP1, SRSF5, MED12L, PSMC3, HDAC1, CLIC5, RAD50, GTPBP1, CDK9,
SSR4, DIMT1, GAR1, PRPS2, DDX3Y, ANAPC2, SSRP1, BAZ1A, POLR2E, POLR2A, TAF1, SNAPC4, MOGS, WDR48, RPS7, TBC1D2B, NOP2, DSG1, ILF3, LDHB, BUD23, DDX18, PSMC1, ACOT13, RPL18,
PRPF3, PPID, SF1, HMMR, GART, HSPE1, DNAJB6, DNAJB1, S100A7, ACTR3, H4C6, KIF2C, ZC3HC1, SET, RPS29, RFC1, EIF3G, MTA3, NIP7, MTPN, RFC3, USP7, VAPA, RIN2, RANBP2,
EXOSC3, APEX1, TK1, ENO2, IQCH, PSMD3, ACTN4, EXOSC1, EIF3M, EIF3E, SUPT16H, AP2B1, SSB, KRT18, GSDME, PSMC2, FEN1, GFAP, PSMD13, CSTF3, LENG1, PRKAG1, PCCB, EEF2, CTNND1,
NACA, PDXK, U2SURP, ZNF510, BZW2, PDIA3, HAT1, TMEM160, RPS18, SPTAN1, LARP1, THRAP3, SLC25A6, YWHAH, SIPA1, RPS28, RNF2, CUL4A, GEMIN4, HOXC9, XPO1, RAB11B, YTHDC1, DDX46, GTF2I,
SMARCC2, NDC80, TBL1XR1, APOBEC3C, ARG1, TMED10, ZCCHC3, FLNC, SQSTM1, AAK1, RPS25, RPL36, TANC2, HIRA, IGF2R, EIF4A1, ALDOA, PRMT1, ZNF787, PNN, RBBP7, CEP55, HSPG2, WDR5, EIF4E,
SNRPD1, GSTO1, AGL, TUBA1B, U2AF2, MCCC2, BUB1, PPP1CC, SLIRP, RER1, RNF32-DT, H3-3A, KRT82, ATP6V1G2, EXOSC4, PAK4, DDX6, RPS16, MKI67, ABCF3, SEC23B, COX5B, MAGEE2, BRD7, KRT35,
MAP4, RARS1, COA6, NFKB1, HNRNPH2, INTS6, TSG101, RAD18, MVP, PRPH, NUDT21, EIF4G1, LUC7L3, DES, UBA5, TPM3, WDFY3, ATG7, PPIA, TRMT61A, MAP2K4, GTF3C2, LRRC47, SLC25A3, RIF1,
RPF2, EIF2AK2, AFDN, TGM3, MDH2, NOP16, G6PD, DYNLL2, RAB5C, STON2, POLR1A, AHSA1, YBX1, DOK7, AURKB, WDR41, RANBP6, NBR1, CDKN2A, ASH2L, GTF3C3, LMNA, PSMC6, SLC25A5, TPI1,
TADA2A, MSX1, MRPS28, ETV6, SNRNP35, HOXB9, H2BC13, ZNF638, COA5, BAG2, SNRNP27, KRT24, MRPS6, ARF6, VAT1, SHC1, GTF2F1, SEC24B, HSPA7, EHHADH, GNAS, WRNIP1, PSMA6, SERPINB3, PRCC,
NUDT16L1, CUL1, SMURF1, SEC31B, HSPB1, CARM1, TNRC6C, ZNF676, GUF1, SF3B4, DSP, GPS2, SF3A1, ANP32B, RPL29, MYL12B, CPSF2, TOX4, LASP1, NPM1, ZC3HAV1, LRPPRC, PABPC4, SRPK3, DNAJB5,
SMARCC1, AHNAK, PRDX4, ZC3H4, HLA-B, STAU1, PCBD1, DDX47, FLYWCH1, SACS, RAB11FIP5, LRWD1, RO60, EIF3B, PKM, TRMT1L, SF3B5, GNL3, HNRNPC, MAGOH, ASF1B, HNRNPM, MAP7, ATP5F1A, RBM10,
ITGA5, POLR3C, PARVA, CDC42, SERPINE1, MAZ, DPY30, SEC24C, RBM28, ECPAS, UMPS, PCMT1, SCYL2, EHD4, RPS11, H1-3, GABARAP, ETF1, LENG9, SNAP29, MTA2, RPTN, TNRC6B, POFUT2, GRWD1,
DNAJA3, PELO, CKAP5, LMO7, SHROOM3, TFB2M, ARID1A, TRIP11, RPL14, ZYX, CNOT12, EIF3A, FUBP1, RPL27, MCM3, MED8, SF3B2, KDM1A, BUB1B, SNRPB, ZBTB7C, ESYT1, SSBP1, CCT6A, IPO9,
STX4, NEDD4, RXRB, RSL1D1, SNRNP40, DHX38, CLNS1A, ALMS1, RPA2, RPL7L1, PC, WDR18, CELF2, PRKAA1, CUL5, RPS13, MSH6, MSI2, HSD17B10, PUS7, TERF2, U2AF1, PHGDH, H1-4, PSMB2,
IFIT1B, RSU1, KRT1, RRS1, SNRNP200, RBM3, CLINT1, SERBP1, TFRC, VIM, AIFM1, THAP1, NARS1, AAMP, ZNF346, RBBP6, ZNF768, RAP1B, HNRNPUL1, TUBB1, FTSJ3, KRT13, CKAP4, CDKN2AIP, ATG3,
MAN1B1, SNRPG, NUP93, EBNA1BP2, RPL23A, TTBK2, RPL37A, ADAR, XRN2, SMN2, SMARCAD1, ANAPC1, ERCC6L, GSTK1, DDX24, TRAP1, MAP2K7, TUBGCP3, LRBA, USP39, ENO1, GALE, LIMS1, CUL4B, EEF1G,
RAN, TUBA4A, DDX1, NSMAF, SF3A2, WDR77, PLOD1, TST, SEPTIN9, PHF5A, MAP1A, RCN2, SRP19, SNRPD3, GSTP1, SRRM2, HNF4A, MAD1L1, CD2BP2, NIBAN2, KRR1, FMR1, NECAP2, PRPF4, CSDE1,
RNPC3, VSIG8, UACA, EIF2S3, TARS1, KRT71, ILK, MED12, TUBB4B, DDX5, LSM12, NUP210, TFPI, PDCD11, XRCC5, TRMT6, YBX3, KANSL1, RPL27A, POLR1C, SNX12, SFI1, RAVER1, PRPF19, DEPDC7,
DDX27, PRPF38B, HSDL2, PPP2R1A, EHMT1, ITGAV, TARDBP, NMT1, CSTB, RALY, CCT8, RAB10, MYL6, DAP3, SEC22B, RPS6KB2, EXOC2, NDUFV2, NELFB, SACK1D, ADNP, UBE2L3, MYH10, ARCN1, KHSRP,
MYL4, CHCHD1, AGO1, NAA15, ARHGEF1, OXSR1, DDX41, RBM34, CHTOP, TAF15, PDIA6, RFC4, SKA3, MCM5, NEK9, MAPRE1, CCT5, MARK2, ATP1A2, PSME3, PDLIM5, P4HA2, TUBB2A, NAPG, RAB7A,
DCD, NUDC, SMC1A, PRKCZ, HSPA12A, RPL30, AP2A1, PARVB, RPS4X, TLN1, NFKB2, ARL1, RPS15, GTF3C5, MYC, POLD1, CACYBP, GLRX3, RPL3, RPS6KA4, EIF4A3, RBMX, NUP205, ABL1, NSUN2,
DNM2, MPP2, PRKCI, IMPDH2, DDX17, RPS8, OLA1, TCP1, TJP2, NUP50, VASP, EFTUD2, FLG2, PA2G4, RPL26, HP1BP3, PDCD7, SNRPC, PSTPIP2, NKRF, PPP2R2B, FIP1L1, SNX3, EXOSC9, RCBTB1,
UBC, PSMC4, KIF11, RPA1, PPM1G, VCL, TNPO1, PI4KA, GEMIN6, HADHA, TNPO2, PDCD10, MAX, CAND1, TUBB, ELAVL1, DHX57, PTBP3, RFC2, DROSHA, COPG1, LAS1L, RPL17, TEFM, SRPRA,
MPHOSPH10, AP2M1, PSMB6, EIF2S2, RPN1, UNC80, CPSF6, P4HB, COPB1, PRH2, CBR3, RABAC1, POLR2B, MARCKS, CLASRP, CAPZB, IGF2BP3, NOM1, RNH1, EXOSC5, GTPBP4, FAU, EXOSC10, CLPB, IPO4,
RPL19, PRPF6, MRPS34, ZW10, PPIL1, DDX4, HSPA4, YTHDC2, PRDX6, DOCK8, YIPF1, EMG1, PUS1, SETX, GARS1, DNAJC9, RPL15, CHAF1A, IL7R, HBS1L, HNRNPDL, EDC4, YWHAE, SMARCA5, ATP5F1B,
KRT85, DDX3X, SERPINH1, SEPTIN2, CPSF7, CLTC, STAB1, SEH1L, RBM17, H2BC7, ANXA7, CNOT1, SF3A3, SART1, ITGB1, HNRNPK, NAP1L4, ECT2, FARP1, KRT6B, PAIP2, SNRNP70, COL1A1, PRKRA, AP1B1,
NOC4L, LLPH, XPO5, AIMP2, EIF3C, GRPEL1, ARPC3, PSMG1, ZBTB4, CAPRIN1, RPS10, MARS1, DHX16, TUBG1, PEG10, CSE1L, CTPS1, C8orf33, RPL23, SMARCB1, SPATA7, FHOD1, CLTB, BET1, MCM2,
PSMA2, RCC2, RPL8, DNM1L, SDHA, USP24, GABARAPL2, RBM8A, SRSF2, SNRPE, PAPOLA, S100A9, BMP2K, GIT1, GTSE1, TOP1, BUB3, KLF16, TJP1, DDX39B, SREK1, DLD, HACD3, DYNC1LI2, CWF19L1,
TSR1, EIF3I, EED, USP10, CHD4, HNRNPA2B1, RPLP0, RTCA, PSMA5, NME2, PTBP1, GAPDH, SNRPA1, SARNP, ALB, NAPA, SMU1, AKAP8, SRP54, HNRNPD, VPS54, PRDX2, HSPA1L, CORO1B, RAB23,
ANKFY1, DNAJA2, SERPINA12, NCAPH, SAFB, RNASEH1, HKDC1, H2BC12L, SRSF9, RANGAP1, ARGLU1, COPG2, NOP58, GMPPA, GULP1, RPL10A, RPL7, IK, ANK2, PSMB5, HDLBP, TRUB1, PTGES3, LIN28B, KYAT3,
TRMT112, CLTCL1, RPL10L, COXFA4, NEFM, EHD1, TMEM214, TNFAIP2, HNRNPCL1, MSANTD4, CCDC137, RNPS1, BCL2L2-PABPN1, H2AC1, TMC1, SNAP23, TUBGCP4, DDX54, PRC1, PSMD2, SMARCD1, NDUFA2, NCOA7, RPL4, NIPSNAP2,
PABPN1, ACIN1, AGMAT, RBM4, SMAD5, JUP, GLA, GNAI3, MYBBP1A, FLNA, RPS19, WBP4, PFKP, CDSN, SMC3, ANAPC10, CCAR1, DDX42, NOC3L, PLK1, RAC3, SCAF4, POLR3D, CBX3, PRPF31,
NCBP1, FSCN1, KRT14, ALYREF, KEAP1, IDI1, EPB41, ANAPC7, LSM2, MRTO4, SRSF7, PTBP2, XRCC6, GEMIN5, RPS20, RPSA, H2BC11, MMRN1, WDR62, PUF60, CTSA, RBM4B, MAGED1, LLGL1, CYB5R4,
USP9X, GIPC1, SCAF8, TRIM28, CIRBP, PSMB3, SPAG17, ERCC1, EIF4H, KRT75, SPATS2L, EEF1A1, IMP3, RAB8B, TPR, RPS24, IFIT1, EPHA3, NAP1L1, EML4, LRRC59, RTRAF, KRT76, DARS2, BRIX1,
PCBP1, FLOT1, PHB2, EIF3K, PRMT5, UBE4B, COPE, TIA1, PPA1, EPS8L2, LARS1, DKC1, TAF5L, RPL28, TSN, ACLY, FERMT3, MED30, SRP9, IPO5, TUT4, HNRNPUL2, ESF1, UCHL5, NME1,
TOPBP1, YWHAQ, CNN2, BAG4, CORO1C, NDUFS3, AHCY, PELP1, RBM42, STRAP, SRSF3, PDCD6, PEBP1, STAT3, RPL11, DAB2, ANXA2, PRDX3, KRT16, KRT9, RPL38, EIF4G2, RRP1B, EEF1A2, AMPD1,
SUB1, LRRC40, NUF2, TUBGCP2, FANCD2, USO1, CUL3, EWSR1, PRDX1, CUL2, NCAPD2, PKN2, STXBP3, H1-10, SRI, IARS1, CTNNA1, PPP1CA, HSPD1, MDN1, HSPA5, RPS9, BAG6, CCT3, GNL3L,
RPS17, HSP90AB1, RBMXL2, LYAR, ANLN, YLPM1, ACTL6A, RBBP4, EXOC7, ESS2, UBE2M, YWHAZ, C1QBP, PPFIA1, IQGAP1, UBAP2L, ILF2, PICALM, AP3B1, INTS1, SNX2, PDHB, RPL22, YKT6, SNW1,
TOE1, DGAT2L7P, BCKDHA, CSTA, ME2, PPP2CA, NIPBL, POLR3A, GPC6, DDB1, E2F1, ACTR1A, SUPT5H, VPS26A, VPS36, A2M, RPRD1A, NF1, NIPSNAP1, BCAS2, SRP68, ALDH1B1, NUDT1, DIAPH1, KRT6A,
TSLIG3B, RPLP1, IFIT3, KRT77, STBD1, COPA, SRRM1, POLRMT, AP2A2, MCM6, CAMSAP3, THOC2, RACGAP1, CKB, ASCC3, AHCYL1, KIDINS220, CAP1, TRRAP, LRRC1, SF3B3, FLNB, MED16, ORC3, PARP1,
CAD, PGAM5, DPF2, GATAD2A, YAE1, SRSF11, TRIM21, SLC25A1, NXF1, HOXC8, ARFIP1, RBFOX2, FBL, FUS, CDC20, IPO7, ANXA1, RPLP2, PSMD12, FLOT2, HMGB2, NOP56, STK24, ARHGEF2, DOK1,
ESYT2, DNAJB11, GMPS, USP15, KNL1, TRMT2A, H1-0, H1-5, LDHA, STRBP, SEC31A, SDHB, IGF2BP2, TRA2A, EPRS1, NUCLEOLIN, SLK, MAP1B, RBM39, YES1, CCT7, KRT10, RBM7, MTR, KPNA2,
RUVBL2, RAE1, H2BC21, KANK2, SRSF1, COPS5, SNRPB2, PLEC, CPNE1, DDX21, IER3IP1, PRKCB, RFX1, EIF3L, WBP2, HSPA1B, NOLC1, LSM14A, HIP1R, RPS4Y1, MRE11, KRT5, XPOT, PCNT, PFKM,
HNRNPR, PCCA, DDX19B, UBE2S, CNN3, ZMAT5, MYH9, LARP1B, TSLIG3A, RPL5, CBS, PUM1, C18orf32, EIF5B, FDFT1, KRT78, IFIT2, MZT2B, PHB1, PURA, EZH2, PFN1, TIMM44, RPS26, ACAT1,
FNIP1, BRD4, YEATS4, PAICS, KRT80, FERMT1, RAB1A, NELFA, DTYMK, SGPL1, RPL13A, ATP6V1B2, SRSF6, SPTBN1, ARRB1, USP26, ACOT9, MOV10, UBR5, CCDC124, EPN1, KBTBD6, VPS33B, TF, RPL34,
SEC23A, BTAF1, GTPBP10, CARD10, CNBP, ATG16L1, RCOR1, RPL12, RPL35A, ST13, NUP155, UBL4A, NONO, CCDC59, RPS23, SNRPD2, CCT2, HDAC2, SIN3A, ATIC, SNRPF, RTCB, IQGAP2, DDX19A, SRSF10,
GDI2, H2AC4, API5, INTS8, ARL2, PSMC5, AGO2, RPL13, PACS1, ENAH, UBA52, LANCL1, RPL37, MPO, BRD8, CSNK2B, SEC24A, ROCK2, HSP90AA2P, KRT33B, WDR33, BID, GPI, RPL31, HNRNPA1,
FARSB, ACTG1, CNP, RBM45, POLR3E, UNC45A, DHX36, VARS2, CPSF1, CHD8, SLC3A2, ACTA2, ATG4B, RPL6, HIKESHI, SCRIB, HOXA9, RPL7A, MTREX, PLOD3, MICU1, OCIAD2, H1-2, PSMB1, KIF4A,
CHD1L, KARS1, RFC5, LARP4B, VCP, EXOC5, SRPK2, KRT3, C10orf90, RPS3A, KRT6C, BACH1, RNF17, HNRNPH1, PRKDC, TRIM33, DIDO1, ARPC4, TP53, TBC1D15, TRIR, POP1, VPS51, STAG2, MTHFD1,
PCNA, HSP90AA1, VPS35, TMPO, LIN28A, CDK6, DUS3L, RPS3, MACF1, RPL18A, CENPE, GOLGA4, DHX15, TRIM45, PPP3CB, MLF2, RPP30, FANCI, RAC1, SRSF8, ACTBL2, PSMG2, TMOD3, SUZ12, RBM14,
DHX30, DDX50, TUBA1A, KRT31, PRPF8, VPS33A, DHX9, RAP2B, CLIC2, DRG1, LUC7L2, MIF, FASTKD2, SMARCA4, EIF2B4, PECR, ANXA11, DHRS2, BCL7C, MCCC1, PWP1, KHDRBS1, HSPH1, HMGB1, TTLL12,
PABPC1, MED4, PPM1D, NDUFA9, TUBA1C, KPNB1, AKR1C1, SF3B1, HSP90B1, MTDH

Link: http://www.ncbi.nlm.nih.gov/gene/6626
